Organism: Homo sapiens
Source: Rat Genome Database disease ontology annotations
Evidence codes: IAGP association of genotype and phenotype

Genes annotated directly (2):
- MYLK2 (myosin light chain kinase 2): IAGP from ClinVar PMID:25741868
- MYPN (myopalladin): IAGP from ClinVar; IAGP from OMIM; IAGP from ClinVar PMID:16199547; 12 more

Disease: dilated cardiomyopathy 1KK
A dilated cardiomyopathy that has material basis in mutation in the MYPN gene on chromosome 10q21.
Identifier: DOID:0110445
Synonyms: CMD1KK
Parent terms: is a autosomal dominant disease; is a dilated cardiomyopathy
